Organism: Homo sapiens
Source: GenCC gene-disease validity submissions

Genes (1):
- KCNA1 (potassium voltage-gated channel subfamily A member 1): supportive (autosomal dominant, Orphanet) PMID:17136396

Disease: hereditary continuous muscle fiber activity
Identifier: MONDO:0019943
